postsynaptic neurotransmitter receptor diffusion trapping
Rattus norvegicus, Gene Ontology annotations

The process by which diffusing neurotransmitter receptor becomes trapped at the postsynaptic specialization membrane. This is typically due to interaction with components of the post-synaptic specialization.

Identifier: GO:0098970
Parent terms: is a receptor localization to synapse; is a regulation of postsynaptic membrane neurotransmitter receptor levels; is a neurotransmitter receptor diffusion trapping
Aspect: biological process
Evidence codes: IBA biological aspect of ancestor; IDA direct assay; IEA electronic annotation; IMP mutant phenotype; ISO sequence orthology

Genes annotated directly (3):
- Cacng2 (calcium voltage-gated channel auxiliary subunit gamma 2): involved in, IBA; IEA; ISO
- Slc12a5 (solute carrier family 12 member 5): involved in, IDA (occurs in glutamatergic synapse; occurs in hippocampal formation) PMID:21878564; IMP (occurs in glutamatergic synapse; occurs in hippocampal formation) PMID:21878564
- Shisa6 (shisa family member 6): involved in, IEA; ISO

Genes annotated directly: involved in, IBA (5):
Cacng7, Cacng4, Cacng5, Cacng3, Cacng8
